# hairy cell leukemia

Organism: Rattus norvegicus
Source: Alliance of Genome Resources disease annotations
Evidence codes: IEA electronic annotation

A chronic lymphocytic leukemia that is characterized by over production of B cells (lymphocytes) by the bone marrow where the B cells appear hairy under a microscope.

Associated genes (2):
- Gpx1 (glutathione peroxidase 1): implicated via orthology, IEA based on GPX1 (Hsa)
- Il1rn (interleukin 1 receptor antagonist): marker via orthology, IEA based on IL1RN (Hsa)

Identifier: DOID:285
Synonyms: hairy cell leukemias; Leukemic Reticuloendothelioses; leukemic reticuloendotheliosis
Parent terms: is a chronic lymphocytic leukemia
